# dihydropyrimidinase deficiency

Organism: Xenopus laevis
Source: Alliance of Genome Resources disease annotations
Evidence codes: IEA electronic annotation

A pyrimidine metabolic disorder characterized by a defect in the degradation of uracil and thymine resulting in elevated levels of 5,6-dihydrouracil and 5,6-dihydrothymine in urine that has material basis in homozygous or compound heterozygous mutation in the DPYS gene on chromosome 8q22.3.

Associated genes (2):
- dpys.L (dihydropyrimidinase L homeolog): implicated via orthology, IEA based on DPYS (Hsa)
- dpys.S (dihydropyrimidinase S homeolog): implicated via orthology, IEA based on DPYS (Hsa)

Identifier: DOID:0111629
Synonyms: DIHYDROPYRIMIDINURIA; DPH deficiency; DPYSD; DPYS deficiency; DPYS-RELATED CONDITION; DPYS-RELATED DISORDERS
Parent terms: is a autosomal recessive disease; is a pyrimidine metabolic disorder
